Organism: Homo sapiens
Source: miEAA, NPInter mature

microRNAs (4):
hsa-miR-133b, hsa-miR-140-3p, hsa-miR-223-3p, hsa-miR-7-2-3p

microRNA set: TYRO3
